# DMS79

Organism: Homo sapiens
Source: Harmonizome dataset CCLE Cell Line Gene CNV Profiles
Set type: cell line
Association: gene-cell line associations by copy number variation of gene across cell lines
Measurement: copy number variation by microarray

High copy number (1264):
SKIC3, FARP1, LRRIQ3, UBR4, MIR4689, WNT4, SATL1, UBE2DNL, APOOL, CDA, RAB40AL, LINC00630, BEX1, NXF3, LINC00339, CDC42, NPHP4, LINC00226, PTP4A2, KCNAB2, CELA3A, FBXO21, TESC, BEX4, SPOCD1,
TCEAL8, BEX2, BEX3, TCEAL9, RAB40A, TCEAL7, TCEAL5, DAZ1, SDHAP1, LRRC69, RBMY2EP, TTTY13, APOD, SPATA31J1, MIR4466, NR4A2, MIR4503, CELA3B, ARID1B, GPD2, TTTY5, RBMY2FP, MARCHF7, CD302, C2orf80,
DAZ2, CELF4, CFL2, IGBP1P1, BAZ1A, PAX9, WDSUB1, ERMN, ACVR1C, EGLN3, MIR4318, TBR1, NKX2-8, NKX2-1, PSMD14, MIR4785, BRMS1L, INSM2, PTCSC3, NFKBIA, RALGAPA1, BAZ2B, SLC4A10, KIF26A, ASPG,
MIR203A, MIR203B, GCG, DPP4, RD3L, ATP5MJ, TDRD9, PPP1R13B-DT, IFIH1, FAP, GCA, PRR18, SFT2D1, MPC1, LOC100289495, LINC02914, ZNF410, ENTPD5, FAM161B, CYTIP, GALNT5, ACVR1, GAS6-DT, TANC1, GAS6,
SNORA79, SFTA3, MBIP, TANK, CHGA, GOLGA5, LGMN, LYSET, MOAP1, ITPK1-AS1, SEL1L, SPTSSA, GPR33, DTD2, SYNE3, MIR4709, NPC2, ISCA2, GLRX5, SCARNA13, SNHG10, SYNDIG1L, ABCD4, GON7, GTF2A1,
UBR7, VRTN, AMN, VSX2, ZNF839, MIR4505, MOK, COX8C, WDR20, PROX2, RPS6KL1, DLST, BTBD7, PTGR2, KCNH7, BBOF1, ALDH6A1, ZFYVE21, FCF1, AREL1, XRCC3, TCL6, TCL1B, TCL1A, EVL,
DEGS2, PPP1R13B, TUNAR, LINC01550, PGF, SWINGN, ZC2HC1C, EIF2B2, MLH3, TRMT61A, CKB, LINC00552, BAG5, CCDC148-AS1, GRK1, TMEM255B, GAS6-AS1, PLA2R1, ATP4B, CEP128, TRAF3, CDC42BPB, GSC, VRK1, GSKIP,
ATG2B, C14orf132, BDKRB2, NDUFB1, BDKRB1, FOXN3, CPSF2, CHAMP1, ATXN3, DAPL1, SLC24A4, EIF5, SNORA28, KLC1, LTBP2, PCCA-AS1, TMTC4, BEGAIN, WDR25, PRR30, PREB, ABHD1, CGREF1, TCF23, SLC25A47,
WARS1, SLC25A29, MIR345, YY1, RIN3, ITPK1, COA8, LINC00523, DLK1, SNORD113-1, MEG8, SNORD113-2, MIR1185-2, MIR376A2, MIR376A1, MIR1193, MIR1197, MIR376C, MIR376B, MIR379, SNORD114-31, SNORD114-30, SNORD114-20, SNORD114-1, SNORD114-6,
SNORD114-5, SNORD114-4, MIR494, MIR337, MIR136, MIR665, MIR889, MIR411, SNORD114-14, MIR539, MIR493, MIR495, MIR300, MIR381, MIR380, MIR323A, MIR2392, MIR654, MIR543, MIR758, MIR1185-1, MIR487B, SNORD114-22, SNORD114-23, SNORD114-21,
SNORD114-26, SNORD114-27, SNORD114-24, SNORD114-25, SNORD114-28, SNORD114-29, MIR299, MIR433, MIR432, MIR431, SNORD113-9, SNORD113-4, SNORD113-5, SNORD113-6, SNORD113-7, RTL1, MIR329-2, MIR329-1, SNORD114-8, MIR127, SNORD114-9, SNORD114-3, SNORD114-2, SNORD114-7, SNORD114-19,
SNORD114-18, SNORD114-13, SNORD114-12, SNORD114-11, SNORD114-10, SNORD114-17, SNORD114-16, SNORD114-15, MIR770, MEG3, MIR409, MIR485, MIR154, MIR134, MIR410, MIR668, MIR369, MIR541, MIR412, MIR496, MIR382, MIR323B, MIR656, MIR655, MEG9,
MIR487A, MIR377, HEATR5A, PRIMA1, LINC00605, TNFAIP2, EXOC3L4, DICER1, MIR3173, PNMA1, CINP, HSP90AA1, MIR1247, DIO3, DIO3OS, SETD3, CCDC85C, CCNK, YLPM1, UPP2, TFDP1, MARK3, CCDC148, OR5H14, OR5AC2,
OR5H1, OR5H15, GABRR3, DICER1-AS1, ANKRD9, MIR4309, EAPP, DIO2, ACYP1, RCOR1, FOXN3-AS1, DHRS4L2, TECPR2, FOXN3-AS2, PBOV1, ARFGEF3, EMILIN1, KHK, DIO2-AS1, LINC01148, PSMA6, SERPINA3, SERPINA4, SERPINA5, SERPINA13P,
ERG28, PRORP, PPP2R3C, FAM177A1, ACOT6, AP1G2, SPATA7, JPH4, PAPOLA, DHRS4-AS1, ARL6, DHRS2, SPANXA2-OT1, KCNK10, OR5H6, SLC15A5, AK7, GGACT, TTC8, GPR65, HISLA, HHIPL1, PKP4, CDC16, ZIC5,
ZIC2, UPF3A, RBMS1, ITGB6, RAP2A, STON2, NRL, CPNE6, CARMIL3, GSTZ1, NOXRED1, FITM1, DCAF11, EMC9, PSME2, PSME1, TMED8, DHRS4L1, PCK2, ZDHHC22, CIPC, SERPINA11, LINC00239, SPACA7, IRF2BPL,
PCCA, SOX1, PPP2R5C, GRTP1, LAMP1, CUL4A, DCUN1D2, CLMN, SLC9D1, CLBA1, CDCA4, ESRRB, SLIRP, SLIRP-OT1, VIPAS39, AHSA1, ISM2, LRRC74A, ANGEL1, VASH1, ALKBH1, ADCK1, ARHGAP5-AS1, SNX6, SERPINA6,
PPP4R4, SERPINA10, IFI27L2, IFI27, IFI27L1, TGFB3, DDX24, OTUB2, FAM181A, FAM181A-AS1, GPATCH2L, IFT43, CCDC197, ASB2, BATF, SLC9A1, PADI4, RPA2, PADI6, ACOT4, PIGV, ZDHHC18, SFN, RNF31, RCC2,
CHMP4A, REC8, TM9SF1, IPO4, TSSK4, MDP1, IRF9, NEDD8, NEDD8-MDP1, GMPR2, TINF2, TGM1, RIOX2, CRYBG3, MIR2681, MIR4710, MIR4705, FLVCR2, ZC3H14, DNAL1, GPR132, CATSPERB, CEBPE, TRIP11, ARID1A,
TTLL5, ZFHX2, THTPA, C14orf119, OR5K4, OR5K3, TUBGCP3, OR5H2, SERPINA1, NALCN-AS1, GPR183, FLRT2, GPR18, SLC15A1, ARGLU1-DT, LINC00443, STK24, EFNB2, ARGLU1, ITGBL1, NEK9, SLC25A21, NUDT14, SERPINA12, SAMD15,
POMT2, MIR1260A, NGB, TMEM63C, PLD4, AHNAK2, CYP46A1, MIDEAS, DHRS4, GPATCH3, GPN2, KLHDC7A, CMA1, CEP170B, AKAP6, SPTLC2, OR10G3, SALL2, EML1, COQ6, ABHD13, PPP4R3A, SLC10A1, ARHGAP5, MBNL2,
VESTAR, INF2, ADSS1, ZBTB42, AKT1, SIVA1, NUBPL, METTL21C, TPP2, ALPL, CCDC177, BTBD6, PADI1, JDP2, IGSF21, ACTL8, TEX29, RNF113B, FAM76A, ADPRHL1, OR10G2, IFI6, PPP1R8, SCARNA1, STX12,
MCF2L-AS1, EFCAB11, PERP, ZFYVE1, LOC100130476, TNFAIP3, MIR208B, DCAF4, ATP11AUN, RIOX1, RBM25, CBLN3, KHNYN, SDR39U1, RIPK3, NFATC4, NYNRIN, ADCY4, RABGGTA, LTB4R, NOP9, CIDEB, LTB4R2, DHRS1, PTAFR,
DAD1, BIVM-ERCC5, ERCC5, METTL21EP, RNU11, SRP54, C14orf180, TMEM179, GARIN2, CCDC196, GMEB1, FGF14-AS2, FGF14-IT1, FBLN5, TC2N, PTPN21, SDHB, MIR3170, MIR4707, CDH24, RBM23, C14orf93, SLC7A8, REM2, HAUS4,
PRMT5, AJUBA, PSMB5, PSMB11, ACIN1, ERH, JAG2, MIR4306, LINC00460, PADI2, FKSG29, UBAC2-AS1, MIR623, GALNT16, SERPINA9, MIS18BP1, UBAC2, DAOA, DAOA-AS1, FOS, LINC01220, LINC00343, SLC7A7, LRP10, PROZ,
OXA1L, F10, F7, TMED10, ABHD4, EML5, MMP14, GALC, MRPL52, CTSG, GZMH, GZMB, DCAF5, PCID2, TDP1, NGDN, SNORD127, METTL3, ARHGEF7, FKBP3, NR0B2, UNC79, MIR4695, ALDH4A1, TAS1R2,
KLHL28, PRPF39, TTC9, ADAM20, MED6, ADAM20P1, ADAM21, FANCM, MAP3K9, SYNJ2BP, SNW1, NPAS3, PSEN1, LIG4, DOCK9, PAPLN, GPR68, RAP1GAP, LOC100289511, SRSF5, RPGRIP1, ADAM21P1, COX16, RAB2B, TOX4,
SNORD8, SUSD6, SUPT16H, SNORD9, CHD8, BIVM, LRTM3, TEX30, POGLUT2, SYNJ2BP-COX16, SLC8A3, SMOC1, ARHGEF10L, OR4E2, IPO5, SMPDL3B, THEMIS2, FGR, XKR8, MIR208A, ATP6V1D, SNORD99, SNORA61, SNHG12, SNORA16A,
SNORA44, RAB42, NUDC, KDF1, MIR1976, RPS6KA1, EIF2S1, PLEK2, LINC00359, SLC10A2, DNAJC8, TAF12, PRECSIT, ANKRD10, TMEM229B, YTHDF2, PSMC1, ING1, CCDC88C, ECE1, LINC00433, PACS2, LOC100506801, USP48, SLC39A9,
MIR548AS, DORIP1, SPAG11A, CRIP1, CRIP2, TEDC1, MTA1, EXD2, HMGN2, AP5M1, BRF1, CLYBL, NRDE2, MED18, TOGARAM1, PHACTR4, FAM90A10, FAM90A7, MIR4706, BCL2L2, PPP1R3E, PABPN1, BCL2L2-PABPN1, LOC100506321, MIR4708,
CHURC1, GPX2, SLC22A17, CPLANE2, ARHGEF19, RAB15, IL25, CMTM5, EFS, MYH6, FUT8-AS1, AKAP5, ZBTB25, TEX21P, ZBTB1, SPTB, HSPA2, LOC145474, SNORD56B, MTHFD1, OXGR1, NUMB, PCNX1, PAX7, RPS6KA5,
ACTN1, PLEKHG3, PLEKHD1, PPP1R36, RPL10L, OPRD1, DGLUCY, SNORA11B, DPF3, FERMT2, RASA3, GNPNAT1, ERO1A, PSMC6, STYX, MYH7, MYO16-AS1, VTI1B, RDH11, RDH12, TRNAU1AP, LINC00641, TRNP1, TENT5B, SNHG3,
RCC1, LINC00520, RPL13AP3, PALS1, TBPL2, ATP5IF1, SESN2, ATG14, AHDC1, RNU6-53P, PIGH, KTN1, KTN1-AS1, KCNK13, TMEM200B, TEX22, SRSF4, EPB41, SPATA21, ACOT2, PLEKHH1, DDHD1, LINC00353, HP1BP3, SH2D5,
KIF17, PTGER2, PINK1, DDOST, STXBP6, FSCB, ZFP36L1, LINC00642, DHDDS, MIR3921, EXOC5, NAXD, DYNC1H1, CARS2, LIN28A, HOMEZ, DLGAP5, FBXO34, LGALS3, FNTB, MAX, CHURC1-FNTB, FUT8, DEFB4A, LOC100129345,
TNFSF13B, EYA3, WDR89, NRXN3, SIPA1L1, ZFYVE26, MATN1-AS1, MATN1, WDTC1, OR5AU1, HNRNPC, RPL21P28, ARG2, PADI3, GPHN, LDLRAD2, PDIK1L, EIF4G3, LDLRAP1, SLC30A2, TRIM63, RAB20, EXTL1, LOC646471, MTFR1L,
SELENON, DZIP1, PAQR7, AUNIP, MAN1C1, OR4K13, MYO16, CLDN10-AS1, COL4A1, NECAP2, FAM110D, ZNF593, TMEM253, SZRD1, SH3BGRL3, CNKSR1, CATSPER4, CLDN10, CEP85, ZNF219, CD52, ESR2, UBXN11, CRYBG2, NALCN,
IRS2, PTGDR, MIR3917, STMN1, PAFAH2, HS6ST3, NID2, PELI2, TXNDC16, ZNF683, MAPK1IP1L, NBPF3, RUNX3, FBXO42, IFFO2, SGPP1, PTPRU, COL4A2-AS1, KCNH5, MIR5580, SYNE2, LOC644961, L3HYPDH, GPR135, PPP2R5E,
JKAMP, MIR4420, LAPTM5, CCDC198, NAA30, GPR180, COL4A2, HSPG2, GPR137C, KIAA0586, DACT1, UGGT2, TSHR, FRMD6-AS1, RGS6, GPHB5, TMEM121, EPHA2, SIX6, MACO1, C14orf39, CALM1, TMEM260, MIR4307, OR6S1,
RNASE1, CMSS1, FILIP1L, TIMM9, TOMM20L, DEFB4B, SIX1, RNASE7, RNASE8, ARHGEF40, OTX2, TPPP2, NDRG2, RNASE13, OTX2-AS1, MFAP2, RTRAF, TM9SF2, CNIH1, GMFB, CDKN3, ZBTB17, CGRRF1, SPEN, MIR4308,
SAMD4A, GCH1, NALF1, HTR1D, MECR, DNAJC3, CLIC4, MIR548Y, DAAM1, SRARP, ID3, E2F2, BMP4, LINC00879, TTC7B, ABHD12B, RHOJ, PYGL, SERTAD4BP, OR4K17, FCN3, SYTL1, CD164L2, MAP3K6, TMEM222,
CCDC175, SLC39A2, METTL17, PSMA3, ARID4A, DCT, TGDS, DHRS7, SPEN-AS1, PSMA3-AS1, PCNX4, ATP13A2, SOX21, GPR3, TMX1, LINC00640, PPM1A, RNASE2, TRMT5, GPC6-AS2, OR4K14, RTN1, NOVA1, WDHD1, SOCS4,
SIX4, ANG, RNASE6, SDC3, EDDM3B, LCK, ACTR10, FGF14, SNORD103C, SNORD103B, SNORD103A, OR4L1, EDDM3A, MIR4684, EPHA8, LINC00559, RPL11, ELOA, ELOA-AS1, GALE, LYPLA2, HMGCL, PITHD1, FUCA1, MDS2,
MIR4253, MIR378F, EPHB2, CNR2, LINC00221, C1QB, C1QC, C1QA, FAM229A, MARCKSL1, TSSK3, BSDC1, TEX46, MIR3115, IL22RA1, IFNLR1, KDM1A, LUZP1, NIPAL3, RCAN3, RCAN3AS, STPG1, GRHL3, ABCC4, CDC50B,
HNRNPR, SLC38A6, LOC284632, LINC01141, PLA2G2F, FAM43B, CAMK2N1, MUL1, SYT16, MNAT1, DCDC2B, CCDC28B, EIF3I, IQCC, FAM167B, TMEM234, MTMR9LP, TXLNA, OR4N5, FRMD6-AS2, FRMD6, NKAIN1, RNASE9, RPPH1, PARP2,
RNASE12, RNASE11, OR4K15, ZBTB40, HDAC1, TCEA3, ASAP3, ZBTB8B, OR11G2, RAD51B, SNRNP40, KPNA6, DMAC2L, CDKL1, MAP4K5, ATL1, SRRM1, SAV1, HSPB7, PEF1, COL16A1, LDC1P, ZNF436-AS1, ZNF436, LINC00648,
PLA2G2D, PLA2G2E, OTUD3, PLA2G2A, PLA2G5, NIN, ARMH4, CSMD2-AS1, VWA5B1, PLA2G2C, UBXN10, HMGB4, SNAPC1, TRIM9, HIF1A-AS2, C1orf94, RNASE10, PNP, SNORD126, TTC5, CCNB1IP1, ZCCHC17, FAM30A, PUM1, RNF186,
MIR622, SLC35F4, GPC5-AS1, FNDC5, S100PBP, TMEM39B, SRSF10, PNRC2, L2HGDH, SERINC2, EPHA6, AKR7A2, MYOM3, LINC01226, TINAGL1, HCRTR1, MIR3976HG, MIR3976, FAM131C, CLCNKB, CROCCP3, CLCNKA, TMEM200C, NCMAP, MIR4254,
HIF1A, HTR6, NBL1, TMCO4, TSLIG1, FABP3, KHDRBS1, PIP4P1, APEX1, KLHL33, OSGEP, TEP1, LY75, SYF2, MIR548AC, POLE2, RNASE4, ZBTB8A, LY75-CD302, OR11H4, OR11H6, LINC01588, LINC01599, VCPKMT, ARF6,
SOS2, RHCE, HPCA, TMEM54, SLC66A1, EMC1, AKR7A3, MRTO4, LOC100506730, LRR1, RPS29, ADGRB2, LINC00526, LINC00667, AKAIN1, ZBTB14, MDGA2, EPB41L3, MIR4500HG, MICOS10-NBL1, MICOS10, TRIM62, AK2, AZIN2, RBBP4,
MIR3605, NHSL3, YARS1, SYNC, PRKCH, C1orf216, CLSPN, LINC01134, LINC03033, LRRC30, UQCRHL, RNF19B, SFPQ, MCF2L, NCDN, AKR7L, KIAA0319L, RPL36AL, MGAT2, DNAAF2, ADAM6, LAMA1, LINC00410, KLHDC1, NSUN3,
LINC00668, DHFR2, SMIM1, GFOD3P, CCDC27, CROCCP2, LRRC47, DFFB, C1orf174, CEP104, ZSCAN20, ZNF362, CSMD2, PHC2

Low copy number (1489):
CPEB2-DT, ARPP19, LINC00446, EDNRB, MIR5191, IGFN1, TMEM9, PKP1, RPS10P7, PHLDA3, LAD1, PSMB4, APOL4, TNNI1, OR4C11, CTSZ, ATP5F1E, TNNT2, CTCFL, MIR1231, IPO9, THSD4, DTHD1, OBI1-AS1, OSBPL2,
EDN3, ZNF831, SLMO2-ATP5E, PRELID3B, TUBB1, SLC39A12, MIR3186, MIR4740, TMEM105, LINC00482, FAAP100, NAV1, EIF4A3, CBX4, CCDC40, GLS2, SPRYD4, MIP, APOF, STAT2, IL23A, PAN2, CNPY2, CHMP6, MIR548I4,
PA2G4, ZC3H10, RPL41, ESYT1, SNORD104, SNORA50C, APOH, CACNG5, CACNG1, PRKCG, BAHCC1, FSCN2, ACTG1, LOC100131496, NCOA3, RBMS2, NACA, PRIM1, PTGES3, ATP5F1B, BAZ2A, SNORD59B, SNORD59A, SGSH, GAA,
BAIAP2-DT, MIR4739, ENPP7, CARD14, CBX8, TSPAN10, PDE6G, OXLD1, CCDC137, NPLOC4, TAC3, AVIL, EEF1AKMT3, TSFM, METTL1, ITGA7, BLOC1S1, BLOC1S1-RDH5, TMT1B, OR6C4, OR6C70, OR6C68, CD63, RDH5, SARNP,
GDF11, ORMDL2, OR2AP1, MMP19, DNAJC14, TMEM198B, OR6C76, OR6C2, OR6C75, OR6C65, PYM1, DGKA, RAB5B, PMEL, CDK2, SUOX, TIMELESS, NABP2, MYL6, MYL6B, SLC39A5, RNF41, COQ10A, CS, RPS26,
IKZF4, ERBB3, KCNH6, ACE, FTSJ3, PSMC5, TCAM1P, GH1, SMARCD2, PRR29, ICAM2, MILR1, MIR5047, DDX5, MIR3064, POLG2, PLEKHM1P1, ARHGAP27P1, ASTN2-AS1, DCAF7, TACO1, LOC729683, MAP3K3, LIMD2, STRADA,
LRRC37A3, PECAM1, GNA13, AMZ2P1, MIR634, DYRK2, ENDOV, MIR4730, NOL11, SNORA38B, C17orf58, KPNA2, PSMD12, CACNG4, KCNK15, CCN5, MIR3646, TTPAL, LINC01260, PKIG, SERINC3, OSER1-DT, FITM2, GDAP1L1, OSER1,
R3HDML, RIMS4, AGAP2, TSPAN31, MARCHF9, AGAP2-AS1, CDK4, B4GALNT1, ARHGEF25, SLC26A10P, DTX3, LOC100294362, NDUFAF8, TEPSIN, OR6C3, OR9K2, SLC2A10, TP53RK, MIR3616, HSD17B6, SLC35H1, CDH22, ZNF334, ZNF663P, OCSTAMP,
ELMO2, MKRN7P, SLC12A5, ZMYND8, NCOA5, CD40, SLC26A11, LLPH, CBX2, ARL16, LRP1, NXPH4, STAC3, R3HDM2, SHMT2, COXFA4L2, MIR1228, STAT6, MYO1A, NAB2, NEMP1, ZBTB39, ACKR5, FDXR, CDR2L,
HID1, GRIN2C, OTOP2, USH1G, INHBE, MIR26A2, ARHGAP9, RPSAP52, NAT9, MIR3615, NHERF1, CD300LF, HELB, TMBIM4, SMARCC2, ANKRD52, ROBO1, CYB561, RGS9, CSHL1, SCN4A, CD79B, CEP95, INHBC, CCDC47,
CAND1, NPTX1, ENGASE, BPTF, HELZ, PRKAR1A, MIR635, WIPI1, LRIG3, LYZ, MIR1279, YEATS4, LRRC10, CCT2, MIR3913-2, MIR3913-1, WFDC12, WFDC5, KCNS1, YWHAB, STK4, WFDC9, WFDC10A, WFDC11, PI3,
SLPI, SEMG2, PIP4K2C, DDIT3, MARS1, DCTN2, WFDC6, SPINT3, EPPIN, EPPIN-WFDC6, MBD6, RBPJL, SYS1, SDC4, TP53TG5, WFDC10B, WFDC13, MIR338, MIR1250, MIR657, MIR3065, CEP131, OR10A7, OR6C74, OR6C6,
UBE2C, TNNC2, SLC13A3, PLTP, CTSA, PCIF1, MMP9, SNX21, LOC100506844, ATP23, HOXC13-AS, HOTAIR, HOXC11, HOXC10, HOXC13, HOXC12, MIR196A2, CALCOCO1, CSRNP2, PPP1R27, GCGR, P4HB, MCRIP1, SLC25A10, MRPL12,
HGS, MAP3K12, TARBP2, SP7, AMHR2, PRR13, SLC61A1, ITGB7, RARG, CSAD, IGFBP6, ZNF740, NPFF, PCBP2, SDR9C7, RDH16, PALM2AKAP2, ATP5PD, MRPL58, OTOP3, FADS6, SLC38A12, RAB37, IRAK3, MRC2,
MARCHF10, DHX40, TBX2, LINC02875, NACA2, TBX4, CHCT1, APPBP2, AXIN2, ERN1, LOC440461, SH3TC2, CD74, TCOF1, RPS14, JPH2, AMZ2, ARSI, CAMK2A, MYOZ3, RBM22, MIR4524B, MIR4524A, ABCA9, ABCA10,
ABCA8, CPSF6, LOC100507250, SLC35E3, RAP1B, SNORA70G, HNF4A, AFAP1L1, MIR143, MIR145, IL17B, MATN4, STK4-DT, PABPC1L, OS9, WFDC2, SEMG1, PIGT, MIR3198-2, LOC100240734, LINC02381, CTDSP2, WFDC3, DNTTIP1, PVALEF,
GTSF1, ITGA5, ZNF385A, GPR84, COPZ1, MIR148B, NFE2, ATG101, ACVR1B, TAMALIN, KRT81, KRT7, LINC00592, SULF2, MIR548Q, ZSWIM1, SPATA25, NEURL2, ZSWIM3, KRT76, KRT3, KRT2, KRT1, KRT74, KRT73,
KRT72, KRT6B, KRT6C, KRT6A, KRT5, ACOT8, ZNF335, MIR4737, TBC1D30, HEATR6, LINC02389, CBX5, HNRNPA1, LOC100652999, HOXC9, HOXC8, HOXC6, ATP5MC2, ATF7, HIGD1C, TMT1A, LETMD1, ALYREF, ARHGDIA, ESPL1,
AAAS, MYG1, PFDN5, ANAPC11, SP1, SACK1D, SMURF2, CD300LB, MSRB3, CYP27B1, GLI1, HMGA2, METTL2A, TLK2, KRT82, TBC1D3P2, EFCAB3, GPRC5C, CD300A, SCARNA20, ABCA6, CDX1, DDX42, GPR142, BTBD17,
TANC2, GRID2, PTPRB, KCNMB4, CNOT2, BEST3, LGALS3BP, CANT1, TIMP2, CEP295NL, HMGXB3, TIGD6, SLC26A2, C1QTNF1-AS1, C1QTNF1, PDE6A, MAFG, SIRT7, PYCR1, MAFG-AS1, KRT71, PCYT2, NPB, MYADML2, DHX35,
SYNPO, DCTN4, SMIM3, ABCA5, ADA, SLC16A7, CFAP299, USP36, CPM, NUP107, MDM2, CD300LD-AS1, CD300LD, TOMM34, GRPEL2, CSNK1A1, ARHGEF37, PCYOX1L, CSRP1, DNAI2, KIF5A, SMUG1, LOC100240735, MIR615, HOXC5,
HOXC4, LOC283335, PPP1R16B, TBK1, XPOT, KCNJ2-AS1, MIR548Z, MIR548C, ZFC3H1, THAP2, SLC38A10, ANKRD33, L3MBTL1, FIGNL2, MYBL2, OR6C1, NEUROD4, TESPA1, DCD, LACRT, NCKAP1L, PPP1R1A, PDE1B, MUCL1, GLYCAM1,
NR4A1, KRT80, LINC02874, RNF213, GNS, MIR4729, GDPD1, SOX9, KRT18, KRT77, KRT79, KRT78, RNFT1, CA4, USP32, WFDC21P, RPS6KB1, LOC653653, WIF1, POU6F1, TFCP2, SLC11A2, BIN2, DAZAP2, SLC4A8,
LINC00674, SOAT2, SLC32A1, ACTR5, SRSF6, KRT86, LEMD3, OR10P1, SMG8, FAABTP, AVPR1A, RXYLT1, TBC1D15, MRS2P2, PPM1D, SLC6A7, KIF19, IFNG, IL26, SAXO6, IL22, NOTUM, SLC16A6, LOC339568, NDST1,
MAP2K6, RAB21, NR2E3, CELA1, CXADRP2, COG1, SSTR2, VCF1, KICS2, GTSF1L, INTS2, TOX2, MGC16275, RPL38, DBNDD2, FLJ12825, ELL2, LINC01465, MIRLET7I, MON2, C12orf56, KCNJ2, KCNJ16, MED13, IFT52,
SCN8A, TMEM100, PCTP, LOC145837, RPLP1, KIF23, TUBD1, KRT4, TBC1D3P1-DHX40P1, SMAGP, LINC00511, EMILIN3, LPIN3, HLF, MMD, MIR301A, PRR11, PLCG1, IRGM, ADPGK-AS1, TSPAN8, MIR454, SKA2, ASPSCR1, STRA13,
MAFB, GALNT6, CPSF4L, C15orf61, IQCH-AS1, SKOR1, CALML4, CLN6, RAB11A, MTNAP1, SYS1-DBNDD2, FEM1B, CARMN, PTPRR, EIF4B, SENP8, ANP32A-IT1, MIR4312, SPESP1, ACVRL1, ARHGAP40, CSH2, RASSF3, YPEL2, ZNF300,
GPX3, ZNF300P1, MTVR2, MIR3614, COIL, SCPEP1, HCN4, TRHDE-AS1, TOP1, MTMR4, SEPTIN4, ZHX3, PPM1E, HIGD2B, MIR630, GOLGA6B, BBS4, LCTL, RAB3IP, DCXR, GPS1, DUS1L, RAC3, CSF1R, PPARGC1B,
LRRC45, IGDCC3, SNAPC5, SNORD16, RPL4, SNORD18A, SNORD18C, SNORD18B, PDGFRB, SCARNA14, ARSG, IGDCC4, DPY19L2, TIPIN, PARP16, MIR4511, DENND4A, C1QL2, HBEGF, AAGAB, IQCH, MAP2K5, MIR4311, EWSAT1, SLC36A2,
GLCE, GPR32, COX11, SNORD88C, CD300E, CCDC69, GM2A, TTYH2, IK, DND1, MIR3655, WDR55, NDUFA2, CD14, TMCO6, EIF4EBP3, APBB3, SLC35A4, SRA1, KIF2B, LINC02089, USP15, TAF7, PCDHB2, PCDHB4,
SLC25A2, PCDHGB8P, PCDHB1, PCDHB5, PCDHB6, PCDHB18P, PCDHB19P, PCDHB14, PCDHB15, GH2, CLPX, CILP, ADRB2, DGKE, NOG, TRIM25, TNIP1, FCHSD1, HDAC3, LOC100505658, RELL2, ARAP3, RNF126P1, AKAP1, PCDHB17P,
C17orf67, SLC4A9, RAD51C, CDC23, KIF20A, REEP2, WNT8A, FAM53C, DBI, BRIP1, ETF1, SNORD63, HSPA9, ADPGK, HEXA-AS1, HEXA, FASN, TMEM202, TEX19, UTS2R, CD7, GRAMD2A, RFNG, SMAD6, VTRNA1-3,
VTRNA1-1, DIS3L, DPP8, SLC24A1, PDCD7, ATOX1, HARS1, HARS2, ZMAT2, IGIP, PURA, SLC36A1, CDC42EP4, KRT84, CORO2B, SNORD88A, SNORD88B, ACP4, C19orf48P, KLK3, TOM1L1, REC114, INSYN1, CD276, SNORA74A,
SNHG4, TBC1D21, ANP32A, PCDHB3, PCDHAC1, PCDHA12, PCDHA13, PCDHAC2, PCDHB16, KRT8, SPINT4, CUEDC1, PCDHB7, PCDHB8, ORM2, UBAP1L, KBTBD13, SPG21, ANKDD1A, RASL12, SLC51B, STXBP4, LARP6, THAP10, KRT83,
TRHDE, C5orf46, SPINK7, SPINK6, CYTH1, SPINK14, EGR1, GFRA3, C2orf76, CDC25C, OR4S2, OR4C6, TEX2, LOC400620, KDM3B, SECTM1, SLC16A3, CSNK1D, VTRNA1-2, OR4P4, FBXO38, HTR4, ANKHD1-EIF4EBP3, ANKHD1, INTS14,
LOC283731, ISLR2, ISLR, STRA6, STOML1, SPARC, ECSCR, MIR629, TLE3, GOLGA6A, PPIB, SNX22, CYSTM1, PFDN1, KLK5, KLK8, KLK9, KLK12, KLK10, KLK11, KLK14, KLK13, CTU1, SRGAP1, PPM1H,
TMEM277P, KLK1, ITGA11, KLKP1, KLK4, SCGB3A2, NPTN, PAQR5, LINC00593, LOXL1-AS1, PCDHB13, PCDHB12, PCDHB11, G3BP1, MIR142, MIR4736, SPRY4, GNPDA1, RNF14, PCDH1, DIAPH1, LOC729080, OR4D1, MSX2P1, PIF1,
PLEKHO2, DYNLL2, VEZF1, SRSF1, ZWILCH, NEO1, BRD8, NME5, MTFMT, HACD3, MARCO, CT62, TEX14, NDFIP1, TRIM37, FAM13B, MYOT, PKD2L2, CEP112, NPY6RP, CELF6, PKM, LGR5, MEGF11, MAP2K1,
LOXL1, OGFOD3, STING1, MZB1, SLC23A1, PROB1, SPATA24, LRRC49, FRS2, PIAS1, SUPT4H1, TSPOAP1-AS1, KLK6, KLK7, HNRNPA0, ABLIM3, WFDC8, CIAO2A, SNX1, MRPS23, FAM219B, MPI, MIR5197, ANKFN1, SGK2,
PCDHB9, PCDHB10, BAIAP2, CSH1, SPINK9, OR4D2, PCDH12, MIR1272, RBPMS2, NOX5, MIR21, HSF5, POU4F3, PARP6, LOC729739, CYP11A1, FAM20A, DNAJC18, EDC3, CYP1A1, CLK3, USP3, SEMA7A, SPINK1, SMAD3,
NEIL1, MIR631, MAN2C1, GOLGA6D, GOLGA6C, MIR4313, CIMAP1C, DNM1P35, COMMD4, SNX33, CSPG4, IMP3, SNUPN, SAXO2, SCAMP2, PPCDC, COX5A, RPP25, TNS2, MATR3, PCLAF, LPO, EPX, MKS1, DELE1,
OAZ2, CPEB1, RNF145, LOC285629, UBLCP1, TCERG1, GPR151, LARS1, RBM27, C2CD4A, FOXK2, CXXC5, PPP2R2B-IT1, CYBC1, HEXD, RNF43, NRG2, STEAP3, SCTR, STK32A, ARID3B, UBL7, UBL7-DT, LSM11, THG1L,
C5orf52, DAPK2, FBXL22, USP3-AS1, ADAMTS7P1, GOLGA6L10, FN3K, FN3KRP, KLHL3, MIR874, RAB40B, LMAN1L, ULK3, CPLX3, MIR4513, CSK, FBXO22-AS1, FBXO22, PRMT2IP, JAKMIP2, PTPN9, UBE2Q2, MEX3B, CHRNA5, CHRNA3, CHRNB4,
CLINT1, YIPF5, KCTD16, CRTC3, ARHGAP26-AS1, RPTOR, PAIP2, C2CD4B, SCAMP5, MIR549A, STARD5, TMC3, CFAP161, RCN2, MPO, TSPOAP1, PCDHGC3, PCDHGC4, PCDHGC5, TSPAN3, ZBED8, SLU7, MIR3142, PTTG1, C1QTNF2,
MIR146A, ADRA1B, FABP6, LOC285626, HMHB1, SPINK5, IDH3A, NARF, NF1P2, UACA, CCDC33, ZNF613, ZNF350, LOC645752, ZNF615, HAVCR1, HAVCR2, TIMD4, GARIN3, MED7, GLRA1, PPP1R2B, GRXCR2, APH1B, CYP1A2,
EFL1, LACTB, FPR2, NRG4, SOX30, ZNF750, DNAJA4, SKIC8, CRABP1, ACSBG1, JAKMIP2-AS1, HYKK, SIN3A, HDDC3, MAN2A2, FES, FURIN, PRC1-AS1, PRC1, PSMA4, MESP1, PEX11A, WDR93, PLIN1, VPS13C,
GABARAPL3, CEMIP, CSNK1G1, TRIP4, IL12B, RPS23, LINC00597, CCNJL, C15orf40, TTC1, HMG20A, RAMAC, WHAMM, FSD2, SCARNA15, BCL2A1, ST20-AS1, PPP2R2C, ZFAND6, LRRTM2, TICRR, ZNF649, LOC253044, TYRO3P, LINC00469,
RAB8B, ETFA, CA12, RPS27L, TPM1, NIPAL4, FNDC9, CTSH, MORF4L1, ADAMTS7, WDR45B, GABRA6, UNC45A, RCCD1, KIF7, DNAH17, NGRN, CIB1, MIR5094, ARPIN, NUDCD2, CCNG1, ZNF774, TTLL13, TAFA2,
PRELID2, SPINK13, NR3C1, ABHD17C, IL16, TLNRD1, MESD, MIR4514, SLC36A3, LOC283692, LOC338963, AP3B2, ATP6AP1L, ITK, PLAC8L1, IREB2, PWWP2A, GABRB2, RASGRF1, KRT75, LINC00928, ST20, LINC00927, STARD13, SH2D7,
LOC91450, TBC1D2B, PITPNC1, MGC15885, MIR190A, ARIH1, UBE2D2, SCARNA18, MIR3977, TMEM236, ZNF577, LINGO1, TM2D3, MIR628, PIGB, CCDC57, TBCD, MIR511, DPYSL3, ASB9P1, BLM, MESP2, SV2B, IDH2, GDPGP1,
CLTC, ANPEP, ARPIN-AP3S2, AP3S2, HMMR, IQGAP1, SIL1, PTRH2, C15orf32, LOC283693, PCDHGA8, PCDHGA2, PCDHGA3, PCDHGA1, PCDHGA6, PCDHGA7, PCDHGA4, PCDHGA5, PCDHGB2, PCDHGB1, PCDHGB7, PCDHGB6, PCDHGB5, PCDHGB4, PCDHGA11,
PCDHGA12, PCDHGB3, PCDHGA10, PCDHGA9, NMB, LINC00933, WDR73, SEC11A, ZSCAN2, SCAND2P, ALPK3, MIR4515, LOC285627, BNC1, TM6SF1, HDGFL3, UBE2Q2P1, KRT85, GUSBP2, MIR184, ANKRD34C, RHCG, MIR9-3, FAH, FOXB1,
POLR2M, TMEM167A, FPR3, ANXA6, SH3RF2, RSL24D1, PIERCE2, CYFIP2, RAB27A, PYGO1, LOC646938, LOC100507217, TARS3, SEMA4B, DCANP1, TIFAB, PRTG, MAT2B, MRC1, MIR9-3HG, ST8SIA2, FAM174B, MFAP3, GCNT3, ATP10B,
MTHFS, ST20-MTHFS, POLG, SAP30L, MINAR1, TRIM16, ALDH1A3, SDK2, LINS1, ASB7, MACROH2A1, LINC02900, CXCL14, CCPG1, DNAAF4, OR4F15, MIR3175, GABRA1, OR4F6, ZNF280D, VPS33B, ZNF710, HAND1, SMAD5-AS1, LOC389332,
VTRNA2-1, SMAD5, PSTPIP1, SLC25A48, IL9, LECT2, HSP90AB4P, RUFY1, LINC00930, TBC1D16, FAM114A2, MIR548AP, FAM81A, RLBP1, ABHD2, FANCI, TMED3, BNIP2, MIR3141, ZNF391, ZNF204P, ZNF184, VN1R10P, POM121L2, LINC00926,
ADAM19, PITX1, LOC100507472, DNAAF4-CCPG1, AQP9, OR4F13P, ARAP2, GABRG2, GUSBP15, LOC340074, SPATA41, TGFBI, CHD2, XRCC4, SGCD, PML, PRSS16, SLTM, SH3GL3, CAMLG, PDE8A, SEC24A, GTF2A2, CHD6, H3C12,
H2BC17, H2AC17, GBX1, TMUB1, ASB10, H4C9, H2BC11, H2BC12, H2AC12, H2AC11, MIR3143, HAPLN1, AEN, MIR1179, MIR3529, MIR7-2, H1-5, H2AC16, C5orf24, NEUROG1, SELENOS, LINC01012, FASTK, SNRPA1, H3C10,
LOC100131289, H2BC13, H2BC14, H2AC13, H2AC14, H4C11, H4C12, H2BC15, H2AC15, MIR4461, TXNDC15, CATSPER3, RFX7, PCBD2, FGF1, RGMA, LOC145783, AGBL1-AS1, EBF1, CERS3, LYSMD4, DNM1P46, MINDY2, KLHL25, MIR1276,
EFL1P1, CNOT8, DDX46, FAXDC2, SAR1B, ZNG1E, FOXD4L3, WDR86, TTC23, MIR671, ABCF2, SMARCD3, CHPF2, ONECUT1, LOC100270746, H4C13, H3C11, TLN2, LINC00052, NTRK3-AS1, MRPS11, MRPL46, DET1, ISG20, MFGE8,
ZNF879, ZNF354C, MIR2116, CCNB2, TRPC7, CDHR2, GPRIN1, RNF44, SNCB, MIR4281, LOC100507387, ZNF454, LEO1
